Organism: Homo sapiens
Source: Probes & Drugs

Targets (6):
- GSK3B (glycogen synthase kinase 3 beta): biochemical pActivity 5.56
- MAP3K7 (mitogen-activated protein kinase kinase kinase 7): biochemical pActivity 7.48
- MAPK1 (mitogen-activated protein kinase 1): inhibitor; covalent
- NR2C2 (nuclear receptor subfamily 2 group C member 2): cellular pActivity 7.52
- PRKD1 (protein kinase D1): biochemical pActivity 6.3
- TAB1 (TGF-beta activated kinase 1 (MAP3K7) binding protein 1): cellular pActivity 7.52

Compound: HYPOTHEMYCIN
